Connecting peptide (C-peptide)
Therapeutic Target Database, clinical trial target

Gene: AHSG
Synonyms: Fetuin-A; Alpha-2-Z-globulin; Alpha-2-HS-glycoprotein chainB; Alpha-2-HS-glycoprotein (301-340); AHSG
Class: Fetuin family
Function: Promotes endocytosis, possesses opsonic properties and influences the mineral phase of bone. Shows affinity for calcium and barium ions.

Drugs by highest clinical status
Phase 2: CBX-129801 (modulator)
